Organism: Homo sapiens
Source: Harmonizome dataset HMDB Metabolites of Enzymes
Set type: metabolite
Association: protein-metabolite associations by manual literature curation
Measurement: association by literature curation

Genes (34):
APOA1, APOA4, APOA5, APOB, APOC3, APOE, CD36, CEL, CES1, CETP, CPT1A, CPT1B, CPT2, DGAT1, DGAT2, LIPA, LIPC, LIPE, LIPF, LIPG, LPL, MGLL, MOGAT1, MOGAT2, MOGAT3,
MTTP, P4HB, PLB1, PNLIP, PNLIPRP1, PNLIPRP2, PNPLA3, PNPLA4, SLC27A1

Gene set: TG(22:4(7Z,10Z,13Z,16Z)/20:3n6/22:5(7Z,10Z,13Z,16Z,19Z))
Link: http://www.hmdb.ca/metabolites/HMDB54808
